# r1 part of basolateral reticular formation

Organism: Mus musculus (genes given as human orthologs)
Source: Harmonizome dataset Allen Brain Atlas Adult Mouse Brain Tissue Gene Expression Profiles
Set type: tissue
Association: gene-tissue associations by differential expression of gene across tissues
Measurement: gene expression by in situ hybridization

High expression (204):
PRDX2, NFKBIB, FEN1, CNGB3, PXMP4, CLEC12B, GJD3, NPAS1, PTGER2, LYZL4, TFF3, MAOA, SPX, SLC6A2, REG3A, MRPL21, SCGB3A1, SPSB2, PPP2R2D, C19orf81, CERS3, FAM228A, S100A9, RUVBL2, GFRA4,
FKBP11, OR51F2, ASPSCR1, RNF113A, RPS18, NKAIN4, TTC23L, IDI1, KDM2B, DBH, TMEM81, STAT2, PPARGC1A, LRSAM1, ACSM2A, PGM3, PLXNA1, RARS1, PLCXD3, AHNAK, LENG1, PRR14L, TMEM86B, DTX3L, SAE1,
MPST, ZFP91, KCNG2, ARMCX6, CDV3, ZFTRAF1, NAA25, C2orf76, DRG1, FAABTP, EXD1, SLC4A9, CHIC2, GAMT, KCNJ1, ARHGEF18, LNPEP, OR51I1, SLC9D1, GULP1, LIPM, GIMAP6, IARS2, SEC23A, KIF16B,
TECTA, RASSF5, SGCA, RETSAT, CKAP5, SERPINE1, TMIGD1, PCGF5, EIF4E2, CSTPP1, RBM46, APOH, RAC3, OR4B1, OVGP1, BCL2L13, MUS81, ARL14EPL, BRIX1, RRAGA, C6orf163, PWWP2B, RAB8A, DES, VEGFD,
UBR1, KPNA2, NDUFAF7, ITSN2, HEPACAM2, TPD52L3, RWDD1, PDCL3, SLC19A3, ABCA1, CA1, CTSE, PPEF1, PMS1, NOX3, RPP30, IFRD2, TIMM10, EID3, TMCO6, FIGNL1, USP6NL, KATNIP, MMP1, TANGO6,
VAC14, EYA3, OR1N2, PDCD11, BLOC1S6, SCN4A, TRAF1, RASSF6, PAX1, TFAP2C, DOCK11, CPT1B, PAIP2B, MOBP, CLDN18, VPS33B, CLK3, LGR4, UGT1A6, MAP3K13, FCHSD2, DTX1, ZMAT2, FGF9, MPLKIP,
GPAA1, KLC1, FTO, SPATA33, HMCES, ICAM4, TNKS, NUBP1, RANBP1, HYCC1, CDX4, ANKK1, AWAT2, HSDL1, YTHDC2, SIMC1, MRPL41, MCAM, PLIN3, MARF1, TSHR, TCAIM, SKP1, ARHGEF10, MTO1,
FYTTD1, WWOX, MAK16, HSD17B2, UPP2, CTSW, EPB41L4A, PLIN5, SLC7A6, PAQR3, SLC29A2, DACH2, WDR11, VAV2, TUFT1, SALL1, SUV39H2, ARMH3, MIEN1, NFASC, NQO2, KCNK9, ARHGAP15, CCDC66, SPACA3,
AKTIP, RPL37, GPR143, KLHL31

Low expression (270):
ADAM20, GSC2, FAM217B, HSCB, SPATA25, SNORC, TDO2, CYB5R2, C9orf40, CD109, C1QTNF9B, TXNDC2, CRADD, POU4F3, OSBPL1A, KRTCAP3, TMEM107, OR6K2, ANG, TFAP2E, ERCC8, RLIG1, CNOT8, DMRTB1, SPAM1,
SLURP1, C4orf51, PRELID2, CPA3, TCEANC, DYTN, TTLL6, GK, FOXC1, FBXO36, NPPC, RAMP1, OIP5, TBX10, NT5C2, FAM227A, MAP4K1, NDST1, AQR, TSGA13, RTP2, ADAMTSL1, KCNK7, CHAC2, DBX2,
RPP25L, CYP3A7, GPR33, MIXL1, RHOBTB2, UNC5C, RBM44, PIWIL4, OR6A2, ABHD15, GNA14, H2AC15, HSD17B14, AP4M1, ACVR1C, MAD2L2, FRAS1, CLEC4G, ANKRD34A, UGT2B7, GNG10, DUSP6, RTN4RL1, CYBB, OTUD6A,
RYR1, PNLIPRP2, COL19A1, PCDHGA7, FJX1, KLHL3, NRROS, IRF5, ITGA1, FAM110D, ZBTB22, ACSS1, PBX1, HACD4, TNFSF18, IFI44L, ERBIN, EGLN3, TRIP13, IGFBP1, SPINDOC, SLC17A4, ARHGEF26, DHTKD1, SLCO6A1,
DAGLA, PCDHGB6, TMEM114, ZNF786, GAS2L3, SEC63, COMMD1, SMC4, PTCRA, CUZD1, CDON, ARX, RGS12, TRIML1, EXT2, PRDM14, MYL12B, FBXL7, DLGAP1, PLCB2, L3MBTL3, NLRP12, TNFAIP8, STAT4, TICAM1,
UBE2W, ADRA2B, PTGES3L, WDR86, SMAGP, TG, OXNAD1, TBC1D21, DENND10, CCL25, POLQ, NEMP1, CST11, HES1, VANGL1, NIPAL2, TTR, MTHFS, GTPBP1, EMC2, DSC3, DDX19A, CFAP141, ZNF182, EGLN1,
VIL1, TRIM11, POU4F2, H2BC18, IQCF1, C9orf43, CFAP97, IGSF21, HPX, EEF2KMT, ZNF778, TLCD2, C10orf62, TAF12, VAX1, CYP1A1, RALGAPB, SLC16A7, PCSK4, THRB, GBP7, GPATCH8, HIVEP2, NRARP, TMEM181,
RDH5, AMN, EGFL6, STKLD1, CYSLTR2, CPED1, MAPK4, TTPA, BRD10, SLC25A29, SMPD3, CD300LB, FKTN, FER1L5, TRIM6-TRIM34, XKR7, ISX, UCHL5, CCT6B, COX7A1, CFAP96, OR8D4, WDR17, C4orf17, UCMA,
ARHGAP5, MFSD2B, C5, CFAP65, SUSD5, GSTM2, RNFT1, MAN1C1, C20orf173, BSX, OR51D1, IGFN1, PPM1D, NRL, REM1, RMND5B, ZNF473, EPGN, TSACC, CEP112, LIN9, PTPN4, RPP40, AKR1C4, SLC6A18,
SLC16A8, FOXG1, CIMIP6, EPOR, SLC10A1, TRAT1, GLDC, LOC102288414, GLI2, SRPK3, LYPD4, CCR8, SNX33, DDX6, SLC8B1, FCGR1A, ACVR2A, CATSPERD, PEX11A, MYO9B, MFRP, PCDHGC5, IL21R, ZP3, ALPI,
UBA1, DNAJC17, FSHR, DCHS1, MEI1, DYDC2, PKNOX2, GPR15, KL, FOXL1, ZNF558, CASP8AP2, GPATCH2L, WDSUB1, NLRP3, WBP2NL, SPATA31G1, ABL2, PLPPR1, ADAMTS12
